# islet

Organism: Homo sapiens
Source: Harmonizome dataset GeneRIF Biological Term Annotations
Set type: biological term
Association: gene-biological term associations from literature-supported statements describing functions of genes
Measurement: association by literature curation

Genes (149):
- CHGA (chromogranin A)
- ABCC9 (ATP binding cassette subfamily C member 9)
- MIR33A (microRNA 33a)
- GIP (gastric inhibitory polypeptide)
- LAMC2 (laminin subunit gamma 2)
- SENP1 (SUMO specific peptidase 1)
- SOD2 (superoxide dismutase 2)
- NKX6-1 (NK6 homeobox 1)
- CHGB (chromogranin B)
- HMOX1 (heme oxygenase 1)
- TNFSF13B (TNF superfamily member 13b)
- MAFA (MAF bZIP transcription factor A)
- APOE (apolipoprotein E)
- EPO (erythropoietin)
- KCNJ11 (potassium inwardly rectifying channel subfamily J member 11)
- ADIPOQ (adiponectin, C1Q and collagen domain containing)
- PASK (PAS domain containing serine/threonine kinase)
- FGF2 (fibroblast growth factor 2)
- CD86 (CD86 molecule)
- IL7 (interleukin 7)
- SLC1A2 (solute carrier family 1 member 2)
- SFRP4 (secreted frizzled related protein 4)
- PRKAB1 (protein kinase AMP-activated non-catalytic subunit beta 1)
- MMP9 (matrix metallopeptidase 9)
- MIR326 (microRNA 326)
- SLC30A8 (solute carrier family 30 member 8)
- IL15 (interleukin 15)
- PDCD1 (programmed cell death 1)
- IGF1 (insulin like growth factor 1)
- ICA1 (islet cell autoantigen 1)
- FOXO1 (forkhead box O1)
- CXADR (CXADR cell adhesion molecule)
- EXTL3 (exostosin like glycosyltransferase 3)
- IL2 (interleukin 2)
- RPL29 (ribosomal protein L29)
- TNFRSF6B (TNF receptor superfamily member 6b)
- JUN (Jun proto-oncogene, AP-1 transcription factor subunit)
- PBX1 (PBX homeobox 1)
- HLA-DQA1 (major histocompatibility complex, class II, DQ alpha 1)
- HNF1A (HNF1 homeobox A)
- STX1A (syntaxin 1A)
- PIK3CG (phosphatidylinositol-4,5-bisphosphate 3-kinase catalytic subunit gamma)
- THBD (thrombomodulin)
- GAD2 (glutamate decarboxylase 2)
- PTPRN (protein tyrosine phosphatase receptor type N)
- SLC29A3 (solute carrier family 29 member 3)
- GPR119 (G protein-coupled receptor 119)
- CD40LG (CD40 ligand)
- ITGA1 (integrin subunit alpha 1)
- SNAP25 (synaptosome associated protein 25)
- GNRH1 (gonadotropin releasing hormone 1)
- SYP (synaptophysin)
- GCLC (glutamate-cysteine ligase catalytic subunit)
- IFIH1 (interferon induced with helicase C domain 1)
- PPARG (peroxisome proliferator activated receptor gamma)
- PAX4 (paired box 4)
- NPHS1 (NPHS1 adhesion molecule, nephrin)
- REG3A (regenerating family member 3 alpha)
- CCL2 (C-C motif chemokine ligand 2)
- CLEC16A (C-type lectin domain containing 16A)
- SEPTIN5 (septin 5)
- RFX6 (regulatory factor X6)
- RHD (Rh blood group D antigen)
- FNTA (farnesyltransferase, CAAX box, subunit alpha)
- MAP3K1 (mitogen-activated protein kinase kinase kinase 1)
- CD40 (CD40 molecule)
- ITGAV (integrin subunit alpha V)
- IL2RA (interleukin 2 receptor subunit alpha)
- POU2F1 (POU class 2 homeobox 1)
- MEN1 (menin 1)
- GIMAP5 (GTPase, IMAP family member 5)
- ENTPD3 (ectonucleoside triphosphate diphosphohydrolase 3)
- IAPP (islet amyloid polypeptide)
- NUCB2 (nucleobindin 2)
- MYC (MYC proto-oncogene, bHLH transcription factor)
- ISL1 (ISL LIM homeobox 1)
- IL1B (interleukin 1 beta)
- HSPB2 (heat shock protein family B (small) member 2)
- ABCA1 (ATP binding cassette subfamily A member 1)
- KCNB1 (potassium voltage-gated channel subfamily B member 1)
- KLF11 (KLF transcription factor 11)
- RAN (RAN, member RAS oncogene family)
- PROK1 (prokineticin 1)
- IDO1 (indoleamine 2,3-dioxygenase 1)
- COX10 (cytochrome c oxidase assembly factor heme A:farnesyltransferase COX10)
- HLA-DRB4 (major histocompatibility complex, class II, DR beta 4)
- IL1RN (interleukin 1 receptor antagonist)
- PLA2G6 (phospholipase A2 group VI)
- HNF4A (hepatocyte nuclear factor 4 alpha)
- AGTR2 (angiotensin II receptor type 2)
- FASLG (Fas ligand)
- EGF (epidermal growth factor)
- TFF3 (trefoil factor 3)
- FZD5 (frizzled class receptor 5)
- TNFSF10 (TNF superfamily member 10)
- TRPC6 (transient receptor potential cation channel subfamily C member 6)
- KTN1 (kinectin 1)
- PTPRVP (protein tyrosine phosphatase receptor type V, pseudogene)
- MICA (MHC class I polypeptide-related sequence A)
- TLR4 (toll like receptor 4)
- TNFAIP3 (TNF alpha induced protein 3)
- BMP7 (bone morphogenetic protein 7)
- HLA-DQB1 (major histocompatibility complex, class II, DQ beta 1)
- UCP2 (uncoupling protein 2)
- VDR (vitamin D receptor)
- MIR375 (microRNA 375)
- PTPN2 (protein tyrosine phosphatase non-receptor type 2)
- CD55 (CD55 molecule (Cromer blood group))
- INS (insulin)
- HLA-B (major histocompatibility complex, class I, B)
- MAFB (MAF bZIP transcription factor B)
- MCL1 (MCL1 apoptosis regulator, BCL2 family member)
- KIT (KIT proto-oncogene, receptor tyrosine kinase)
- NEUROG3 (neurogenin 3)
- CCDC116 (coiled-coil domain containing 116)
- VEGFA (vascular endothelial growth factor A)
- FBP1 (fructose-bisphosphatase 1)
- ATP5F1B (ATP synthase F1 subunit beta)
- POU5F1 (POU class 5 homeobox 1)
- STAT1 (signal transducer and activator of transcription 1)
- GCG (glucagon)
- SERPINA1 (serpin family A member 1)
- TRPC3 (transient receptor potential cation channel subfamily C member 3)
- LILRB4 (leukocyte immunoglobulin like receptor B4)
- CALCA (calcitonin related polypeptide alpha)
- UBASH3A (ubiquitin associated and SH3 domain containing A)
- TXN (thioredoxin)
- BGLAP (bone gamma-carboxyglutamate protein)
- TGFB1 (transforming growth factor beta 1)
- PAX8 (paired box 8)
- ITGB1 (integrin subunit beta 1)
- TCF7L2 (transcription factor 7 like 2)
- CCND1 (cyclin D1)
- KITLG (KIT ligand)
- SPHK1 (sphingosine kinase 1)
- APP (amyloid beta precursor protein)
- CR1 (complement C3b/C4b receptor 1 (Knops blood group))
- ACE2 (angiotensin converting enzyme 2)
- CLEC3B (C-type lectin domain family 3 member B)
- IFNG (interferon gamma)
- GPX1 (glutathione peroxidase 1)
- PDX1 (pancreatic and duodenal homeobox 1)
- CXCL10 (C-X-C motif chemokine ligand 10)
- BRS3 (bombesin receptor subtype 3)
- TGM2 (transglutaminase 2)
- CREB1 (cAMP responsive element binding protein 1)
- ABCC8 (ATP binding cassette subfamily C member 8)
- BIRC5 (baculoviral IAP repeat containing 5)
- RAP1A (RAP1A, member of RAS oncogene family)
